Gene list: Prostate_gland (part 1 of 6)
Species: Homo sapiens
Database: Enrichr library Jensen TISSUES
Set type: genes or proteins expressed in a tissue or cell type
Resource: http://tissues.jensenlab.org/

Genes (15874):
YBX3, UPP1, NHSL2, CST4, AQP11, SP4, CCL21, EPB42, MRM2, FCHO2, CDCA7, ZSCAN12, RGS18, GTPBP8, NOP58, FAM47B, CCNT1, ASH1L, EPHB6, CNTNAP1, ESR2, CPAMD8, ANLN, WDFY1, CAMTA2,
KIF1C, HAGHL, TRIM49B, SLC39A4, GBA2, PEX3, RNF144B, GRB14, DYNLL1, ZNG1F, FAM9B, RNF5, GTPBP4, CYGB, ZXDA, PRR14, DNAH17, TBC1D20, WDR4, CFAP54, DEPDC1B, PHF21B, RNF2, ST20, TMX1,
LGR4, CCDC178, GLT8D2, CHAC1, GREM1, MTFR1, KCNQ4, SMARCA4, PARN, CARMIL2, RMDN3, GNPDA2, C12orf57, CLPP, PIK3C2B, COL4A5, SEPTIN9, RBM15B, C18ORF21, KCND3, ETS1, SRSF3, FNDC5, PPM1B, MYH11,
TEX22, CEBPG, H4C1, MCF2L, DIS3L2, SOCS4, MED17, CPED1, HS2ST1, MPLKIP, HAUS6, METTL13, ARK2C, GKAP1, RPTOR, RPS16, NOX4, SAMD15, TLR4, RAB1A, LTB4R, ERC2, SDSL, NPFFR2, MNDA,
SH2D3C, DSCAM, NME1-NME2, PIEZO1, ALDH7A1, ANPEP, CDH9, TAS2R42, RNF31, LAT2, C19orf12, SLC10A6, TEKT2, RNASE11, MRC1, MAN2B2, TRIM22, ZNF675, FAM186A, MX2, CSAD, ANKRD42, RBM26, A2BGT6, DHCR24,
PATL1, PUM3, TBC1D31, HSF2, STAT4, FOXO3, HDX, FAM219A, MED10, EPB41L1, LSAMP, CFC1, MYO1G, PIK3CB, LIPT1, OMD, TMEM163, ENPP4, CRTAP, SAMD7, SPDEF, MOB2, AP3M1, TOR1AIP2, ZCCHC3,
CCDC66, PPP1R10, OR10AD1, LONP2, MED12L, TNFSF9, SERPINE1, MCAT, ZNF487, LELP1, LCN1, SEC23A, KLHL9, LPL, GPSM1, NPIPB7, MAP4, VIP, CWF19L1, BPI, ZNF141, HRNR, SNX30, PABPC1, LDLR,
CITED4, RTL9, CDRT4, MCPH1, ALDH3A1, EML5, CRAT, ALG6, SORT1, UGDH, TEX13B, AC092811, HRAS, TBR1, FLT4, CEMIP2, ZNHIT2, THBS3, AGMO, OR8U3, BIRC5, SLC26A3, FBRS, FLT3, RAP2A,
SURF4, C2orf66, TMEM51-AS2, SLC25A3, NUCB1, SLC25A37, SMPX, SYNDIG1L, GTF2IRD2, MPP1, FAM76A, ANKEF1, SLC25A29, MEX3D, TIGD1, PDGFRL, HNRNPL, HDLBP, OR1Q1, EXOC6, DLC1, FOXJ2, PRIM1, CRISP1, HDAC10,
CYLC1, XKR3, SALL1, SCAF8, GCSAML, DPH7, ZNF880, RBBP9, SLC39A14, FKBP1A, MTIF3, PHLDB1, WIPF2, SDR39U1, CTNNA3, CPEB3, DNAJC27, POFUT1, SPMIP4, GAS2L1, CREG1, PGLS, DHDH, C4B, GATA5,
DOP1B, SLC5A1, AEBP1, MVK, PYCR3, UBXN7, TWNK, RPS19, CIBAR2, RBCK1, MAF, SNAP91, MYO1D, CYBC1, EIF4A2, FAM20C, ZNF281, LTA4H, CHADL, FAM234A, RAB33A, PTCD3, RNF13, DCTPP1, KLHL13,
ZNF273, TMEM14B, GON4L, TCERG1, NANP, LSM14B, ADAMTS14, TAF1A, GNG10, ADSS2, USP54, ZC3H4, IL23R, KRT35, PLD1, KRTAP3-3, DNAJC14, RPP40, TAF6, USP43, BLACE, KPNB1, CDC23, RFC5, MAU2,
NCSTN, ZNF646, PNPLA7, NKPD1, DDIT3, HIGD2B, CALD1, RNF113A, KCTD13, OAF, EIF4E, ZG16B, MEF2C, ANKS1A, RPS14, NELFB, APOC3, FBXW5, KLHDC4, VENTX, LCORL, NAA16, ABHD5, COL21A1, KIF6,
ZKSCAN1, NT5E, RGS7BP, KIFC2, NUB1, MT-ND3, CLNS1A, ARHGEF4, ERCC6L2, ZHX1, FLJ20373, ADGRG5, NGEF, OR2T11, TNFRSF13B, KCNAB2, CNTN3, PPP2R5B, ING1, ZCCHC8, TFIP11, SGF29, RHBDD2, CRLF3, APPBP2,
PGPEP1, BTNL9, THSD7B, MAST4, DNAAF5, SLC51B, CARD14, NR3C2, PSMB1, LUZP2, CRNKL1, LGALS7, NSUN4, SKP1, ARHGEF2, TNFSF10, PAFAH2, GPC1, SP110, LPIN2, NOP16, KCNQ5, PITPNM2, DNAAF10, TOE1,
PYCR2, CIT, EML3, ZYX, SLN, GZMA, DNASE2, UTP18, PLEC, KIAA0087, VAX1, PENK, FAS, CDC40, TBCA, MAD2L1BP, ZC3HAV1L, CD4, C8A, MARK3, ZNF808, SCOC, TUBA3C, FRMD1, PTPN6,
COL9A1, TP53I13, LRRN3, ISCA2, ABCA5, SENP5, CHST10, AKNAD1, MELTF, CFAP69, MYL6B, CSNK2A1, RENBP, RAB5A, DLX2, BORCS8-MEF2B, WIZ, AP4M1, PHKG2, PDGFA, FAM193B, UBE2H, DNASE1L3, RNF128, NUTM1,
SLC27A1, PHETA1, ACSL5, CHCHD1, PORCN, HTATIP2, ME1, PGAM2, LCMT1, TCEAL5, RASSF9, MAGEA11, RFX5, RNASE9, NAA11, CD3G, RNF167, CLDN15, SMARCA5, CFAP300, C10orf62, ZNF626, SLC6A6, THOC7, OTUD6B,
CMTM2, PCBP2, MEGF8, YIPF3, TTC12, PKLR, PHF2, SAP30L, KMT2C, GJA9, NUP85, CCAR2, TDP1, B3GALNT1, TK2, TMPRSS2, PLEKHA5, WDR35, LRRC73, SLFN14, MLST8, TMEM196, DNMT3A, PRSS16, PACSIN1,
GSTA5, ABCG4, SH2D4B, GART, PSMB10, APBB2, FAM89B, TIMM17B, MAPK9, RUBCN, ATR, S100PBP, CNTN4, IGFBP3, FAU, GABRE, IGF2R, OR51E1, TRPV5, MYBBP1A, MRPL47, APP, DKK2, SETMAR, C7,
MRPS34, CIMIP6, QTRT2, RPS21, DNAJC6, HSPA9, PIP4K2C, C2CD3, SLC22A7, CLDN11, THEM4, MSR1, FGD2, SRRM3, COG7, MAG, JUP, RSBN1, CXCL10, LMO4, MORF4L2, ZNF799, CLUH, MIGA2, EFCAB12,
TMED4, CMTM7, BTBD10, TG, BDKRB1, H2BC6, IQCJ, H2BW1, RPL23A, SLC43A2, IL13RA1, HSPA14, INHBB, ZFAND3, QSOX1, POLR1B, LOC100288336, NYNRIN, ZNF738, KDF1, SLC5A5, UBQLN1, PRR5, EYA3, RPL7A,
ADM2, PRNT, UTS2, TUT7, AKAIN1, ESRRA, SLC5A11, MAGEA8, VIT, NKAP, STAMBPL1, SLC68A1, ALKAL1, TRIM58, PPARGC1A, LNX2, PHKA2, KDM4C, BACH1, RTRAF, TLE4, GGTLC2, LMO3, QPRT, TRIM49C,
PGP, SPOCK1, NKRF, DET1, TTLL12, KAT14, CIDEB, NT5C1A, FSTL1, ATP6V0A1, B1AKH7, EPDR1, POMT2, PLSCR3, YARS1, AAMP, NDNF, CAMP, FUCA2, IL7, IHH, PTPN13, CCDC70, NEIL1, CPM,
ALKAL2, ZXDB, CPSF7, ADAM28, PTCHD1, RING1, FBXO16, CPXM1, EXTL2, GPR137C, FAM234B, ZER1, TRMT61A, NLRP1, SF3B2, COL6A1, CIMAP1A, BMS1, MT1F, MAP1LC3B2, FXYD5, RAB21, FIBIN, NDST3, RIOX2,
ATP8A2, CEP57, DBX1, CD68, ZFR2, GUCA1C, HCAR1, CCDC38, ULK1, RPS8, FAM111A, KCND1, NACC1, ZBTB3, PRELID2, UMODL1-AS1, PNPLA6, PER2, STEAP2, SHISA5, CNR1, SHROOM2, TDRD12, SLC25A51, NXPE3,
TSPAN4, ZNF443, ZDHHC8, STON1, PRODH, COBL, ITPKB, GAD1, CCT6A, UFC1, DNM1, SERGEF, GOLGA6C, PRMT2IP, NF1, TLR3, ZNF3, MRPS27, DR1, GP6, TSTD1, PSMG1, TSPAN18, GDF7, KCNMB1,
PRL, SGK1, CMKLR2, KLHL17, RC3H1, CBLN4, EEF1D, ZNF664, CENPK, HDHD5, RPL26L1, CMTM6, PNMA1, RPA2, AFF1, STX19, SCGN, KDM6B, SEPHS1, BCL7A, TM7SF2, PPARG, ABHD12B, SLC25A48, LINC01546,
LRRC61, CCDC97, MARVELD3, POLR1D, SLC13A3, UCK2, RRP15, POLR2F, DNAI7, SLC28A2, F2Z352, ZNF507, MRPL33, HES3, IGSF6, OTC, KRT71, HLA-G, CCKAR, RPS9, FHL3, GNAI2, BAG4, NXPH4, PPP5D1P,
WTIP, SRP19, GFM2, SS18, FOSL1, ATG101, MMRN2, BCL2L13, SPTBN1, FRG2B, SMC6, F8WDT6, BCAS3, NAT2, GPR4, M1AP, MTFMT, CADM2, MAPRE1, STX2, ZNF34, LZIC, BMP6, GGA2, IPO4,
PI15, TRAF5, CHGB, PEX11B, TTN, SLC9A2, PEBP1, LINC03122, RHEX, CDHR1, METTL8, THAP8, RTL8B, COG4, NUDT4, NFKB1, CPNE8, PPM1F, SLC61A1, GRSF1, P4HA1, SPTLC1, MROH6, NRBP2, SLC6A9,
GTF2E1, FABP7, ACTR3, TMEM176B, VOPP1, ZBTB39, KLF14, HCN3, MALL, FAM114A1, IL37, ZC2HC1C, ZSCAN9, ABHD16A, MARCHF8, SUGP2, MAGEE2, NAA38, AKR1C2, CENPB, BRIP1, KCNJ13, EDC4, CNOT6L, ST6GALNAC1,
COL2A1, IFT122, DNAJC5, ADNP, BCKDHA, CYBB, SLC35B1, FER1L6, PROK1, AHSA1, NRG2, FLYWCH1, H3C4, PDXK, PARP6, KRT17, FGF12, ERICH5, SPATA12, H2AC11, MXI1, SEPSECS, TRUB2, DTL, KRT4,
MYH6, BCORL1, MST1R, IL22RA2, SECISBP2, DAZAP1, MRPL4, RPL37A, KCNK6, CEP152, CRY1, EED, NPY2R, NR5A2, CISD1, AMOT, EFCAB6, ANO2, TMEM225, CD69, ARL4D, DDX27, LRP11, NEFH, ASAP3,
SERPINI1, USP30, RFTN2, WDR75, ACTN1, UNC13A, CGREF1, ZFP36, SMARCB1, TUSC2, OBI1, SULT2B1, NOP9, NOL4L, ACOT13, NPY1R, STX16, DUSP18, CFHR1, ZNF678, STRBP, SMG7, PRIMPOL, ITPRID1, PKNOX2,
DUSP26, SERPINB3, LOC100996378, ERI3, PDZRN4, PEX2, TOGARAM2, BCL7C, XRRA1, MAGEB16, ZBTB14, FAM174A, CBARP, VPS26A, PRMT3, TMEM128, FAM78B, PUS1, CCL28, MPP2, PDHA2, CASS4, TNFRSF19, SMG9, LDHC,
ELP1, KIF3A, ATP6V0E2, REEP4, MED13L, TBX1, PIGC, ECM2, COPZ1, KCNIP2, ZNF391, C5orf58, PLEKHG5, LBH, ZNF385C, PAPOLB, HOPX, OLFML2B, KCTD1, RBM28, ZFP90, LARP4, PLP2, HDC, BRICD5,
A8MV45, CSNK1A1, TRIM55, FEN1, ZNF579, ADAT2, SCAP, SIDT1, LINC01556, PLCD1, CADM1, CEP192, NCMAP, TRIM14, TRAK1, INTS11, CELF6, PRKAR2A, FRAT1, HEG1, GLRX2, EHF, FLOT1, DHRS2, DDR2,
EFCAB5, SLC44A3, ARMC7, RGS11, FBXL15, SPG7, DYRK1B, UFD1, NPC2, RBM25, FBXL6, EVA1B, SPMIP5, RP9, MMACHC, CUL5, ACTR1A, NDUFA2, RTN3, PPT1, MTCL1, BMP2K, ECHDC1, GPX1, C1ORF134,
NAMPT, ECHDC2, FHAD1, RTN4R, GSK3A, FUT1, AIRIM, CD164L2, H1-5, RAB11FIP2, CPOX, BTN3A3, MAN2A2, SLC6A3, ANXA8L1, YBX1, ADAMTS5, DSPP, SBNO2, SLC1A4, CAVIN2, CHPF, FAM135A, CSF3, TRAP1,
HRCT1, RHOF, RPL15, PTPN9, GAP43, MAP1A, B4GALNT1, NR2E1, YY1AP1, ACYP2, GLYATL3, B2M, POLR1E, PPP1R12A, OBSCN, CRTAM, GEMIN8, ALX1, MIOS, NHERF1, TNFRSF21, WFS1, PIAS1, AGO1, NUMB,
OTULIN, ABHD14B, TM2D3, GHITM, SAMD4A, PRG4, IKBIP, PDCD10, C22orf46P, SSX1, ANKRD36, SERINC4, NKX3-1, PHPT1, GANC, RALBP1, LONRF3, DDAH1, GNPTG, MBLAC1, YWHAG, PPFIBP2, SIAE, ZNF595, ZNF547,
C9IZ59, FLCN, IQSEC2, LRRC63, AP4E1, MAFF, TNNI3, TLE6, EXTL1, MCTP2, LCOR, SLC35A1, EPYC, PIP, ATCAY, BCL10, ASPM, TRIB1, KIF1B, GLS, SBK1, CAMK4, INPP5F, STX1A, TOR1A,
ZNF614, EIF2S3B, UBR2, EFR3B, GPR153, OR10D3, PDCD5, ZMYM5, USP17L13, FAM120B, ARID3B, TRIQK, E2F3, SMYD2, GPX3, H3-3B, TLE1, MED22, PLEKHF1, MPDZ, PLAAT4, KCNJ11, GPALPP1, PLXNC1, PABIR3,
PGS1, NRN1, LOC285095, MORN2, MYH13, CCNI, PAN2, YPEL5, SHFL, PLS3, SORBS2, S100Z, NABP2, TNFAIP2, FBXW9, MYH15, AP2A2, AKR1D1, SLC9B2, SLC27A3, FSIP2, PI4K2B, PXMP2, SF3A3, SLC35F6,
NCLN, ING4, CIMAP1B, MAMDC4, XRN2, FKTN, PCOLCE2, UBR4, TSPAN9, EPN3, GPRASP2, ANKRD37, KRT25, GLRX5, RP1-241P17, GTF2H2, SLC6A20, ELAVL1, PTX3, SLC16A3, PCDHB15, MRPL3, MICAL1, ZNF383, ARF5,
ORC2, SYNPO2L, ANKMY1, ZNF574, IGBP1, TMEM9B, COASY, DOCK9, DNAJB8, MPC1, TF, UBA52, DEFA1, HEXIM1, MIMS1, SERPING1, LGI4, CEP78, RPL36A, SOX8, RPS18, DNAJB7, VPS4A, CLCA2, C1orf50,
MED18, DCST1, DENND4B, NOL6, ADAMTS8, ITGB6, IP6K1, CENPH, FMO1, ABCB9, RTL8C, RBPMS, PLPP1, BGLAP, RPL29, LOC100996485, FAM222A, EMP3, FAM184A, TASOR2, RAN, PDCD6IP, NPFF, AKR7A3, CASKIN1,
NOB1, BECN1, ANKLE1, FBXO27, CDKN1A, DCK, MAN2B1, EIF2AK4, SNAP25, DPP4, MED28, LOC100132247, PFKP, ARMC9, SLAIN1, UBALD2, ZDHHC7, PITPNB, NXNL2, KLHL23, ILK, PLLP, LDHA, COLEC10, SRSF12,
H3C15, CCDC43, MUM1, CNKSR1, SPATA31G1, PLCG2, GTF2H1, NPHS1, TRIM16, DRC3, NUAK1, TOX, HHIP, GGA3, GOLGA8B, CORO7-PAM16, CC2D1A, CDCA7L, E9PJI5, SON, PTGER3, CNN2, CD72, MED1, PLEKHS1,
NPAS3, KCNK1, SEC61B, AKAP12, C3orf70, SMARCD1, SERHL2, MBD3, GSN, CYS1, NR2F6, VSIG1, YG018, HIP1R, TEX35, SUMF1, LINC01560, ZNF227, PHKG1, TEX264, ACAD11, RPS6KA4, SLC47A1, COL23A1, FBXO31,
ARHGAP28, SLC35D4, ABCB1, HMGCLL1, EGFL6, ZNF697, GOT1L1, CWF19L2, FCRL5, CFAP47, PHKB, MYL12B, PIMREG, GABARAPL3, LRCH2, SMARCA2, HYCC1, EEIG2, MAST3, LIN28A, ASPDH, SNW1, GEMIN6, SCX, ADIPOR1,
CCDC47, IRAK4, PIK3CG, ARHGEF16, ZNF501, SPCS3, TSPAN31, SLC4A1AP, NOL10, EGR1, STAG3, GRHPR, RBM48, MAB21L4, RNF216, QKI, KLHDC8A, RC3H2, RBBP5, IPPK, ASIC3, NFKBID, CCDC134, ARHGEF5, ANKK1,
ABCA9, PABPC4, SYK, KIF2A, REPIN1, ISG20, POU2AF2, CISD2, RNF26, NDUFAF6, RELL1, CCT4, EIF4G2, ALAS1, OR7C2, RCOR1, TSPAN7, NFIX, OLFML1, ELL2, KRT26, CCDC92, NAPEPLD, PPP2R3B, NIFK,
NEU1, HNRNPCL1, MTOR, TMEM129, FANCG, KPRP, NBR1, ZNF438, MYO18B, CD86, EPHA2, ZNF804B, BIRC3, SLCO4A1, ITGA5, CRYBG2, FRMD8, SERAC1, SPIN2A, IDI2, TMEM25, DSG1, CHD5, PFKFB4, TNFRSF11B,
F2R, CREB5, ITLN1, ZC3H13, GRPEL1, AMPD2, PPP2R5E, RPS6KA2, AADACL4, ENTPD4, ZBTB43, SHPRH, ERO1B, ATOH8, TBXAS1, ZBED2, SLC29A3, FOXN2, CRLS1, ATAD2B, MCM3AP, ZHX3, DOK3, TOR1B, HAND1,
ARHGAP30, ANKRD13D, DCTN3, RARA, NCAM2, CES3, TMLHE, DCTD, DIP2C, EIF4EBP3, TIMP2, RETN, LRRC49, ZNF185, PDE5A, LYAR, FEM1C, UGT1A7, ADGRL2, P2RX2, ASS1, EPB41L3, PKN2, STUB1, HPCAL1,
AKAP9, PRKAG1, PLSCR4, FGGY, TIMP4, NUBP1, TCF7L1, ZMIZ2, ESCO1, WDR77, TAOK3, FABP5, ULK3, GPT2, RNF220, GALT, ZNF200, NELL1, THBD, SPRYD7, MPPED1, RAB17, TMOD4, HAUS5, SVBP,
TMEM61, FBN2, RPS6KA3, HSPB8, TRMT2B, ATOX1, PCSK7, GAS2L3, ZNF441, IFT140, FAM199X, DOCK3, EIF3E, SMOC2, IBA57-DT, TIMELESS, WFDC8, GDF15, ARHGAP6, TRMT44, IGSF22, COL5A1, MAN1A1, BCL2, SPIN1,
ACTN2, COQ8B, IL24, EPPK1, ALOX5, SEC24C, SAXO6, PIGT, TEF, DYNC1H1, TRPS1, RFPL2, DYNLL2, PRAMEF7, SLC10A4, IGDCC3, CLIC1, CXorf38, RMC1, MAK16, SGO1, CNRIP1, OSR1, HMGCR, CTNNBL1,
GORASP1, IL15, C1RL, LEFTY1, TBC1D8B, RABGAP1L, HYCC2, SH3YL1, KIF13A, H4C12, AUH, NT5M, PDC, CCDC170, DEPDC7, R3HDM4, DORIP1, C22orf15, CCSER2, NSUN6, SLITRK6, ZWILCH, ARL5A, NPTX2, PLEKHH3,
RLIM, NR2C2AP, BCKDHB, PLEKHA8, SDS, CELSR2, CYB561A3, ADCY7, PCDHGC4, VARS1, TTC19, MAP3K11, CARD19, GABRA2, CAMSAP2, SLC16A8, IL3RA, KCNA2, APOF, ABR, ATP6AP2, NME1, COG2, DLST, C14orf39,
FAR1, SMARCAL1, GTF3A, PARP16, SFTPC, MAP3K1, BLMH, TARS2, SPHKAP, FBXL22, CNNM3, PPP1R16A, HEATR3, ELP3, ZNF836, EPHX2, ZNF384, PLB1, RAB39B, INKA1, MXD3, G3BP2, EIF2A, FJX1, CCDC124,
PET100, PGC, IRF9, ZNF92, PPFIA3, KRT83, ZSCAN20, GNRH1, WT1, CNBD2, BLTP1, AL354822, HERC3, EXOG, TEX9, ZNF18, EPCIP, PSMD13, CDC14A, MCM10, NBPF20, PITX1, SDCBP2, GNG12, TAF12,
RUBCNL, GPC6, TESK1, NUDCD2, LCN2, ACOT8, C6orf120, NEURL2, PCDH17, ERGIC2, C3AR1, GOLIM4, CCL20, ETAA1, CFAP221, VPS8, IFT88, GATD3, SCEL, HCCS, TRAPPC1, NUTM2D, CNIH1, GFRAL, ACOT12,
ASPA, ACADM, CCDC60, CORO1C, ZNF146, ABHD8, SLC2A14, EPG5, SELENOV, FAN1, PLEK, MLYCD, CCDC51, MYO7A, ZDHHC6, IGF2BP2-AS1, ASTN2, ARAP3, PNKP, HSPA2, U2AF1L4, MTMR6, CST9, LRRC8D, PLCB2,
SNU13, TTC23, LINS1, CGB8, FAM133B, IKBKB, TMEM65, LLPH, GOLM1, MDH2, ZNF689, ABHD2, C4BPB, DACH1, EZR, FERRY3, RGS14, BABAM1, PIGP, AP1B1, TFR2, AVPR1B, TMEM200C, UBN2, STAP2,
CCDC89, DECR1, HPX, RPL35A, SSTR1, MLPH, RIMKLA, SIDT2, PCDH11X, DCAF12, GOLGA8N, RNF19A, XPA, CARTPT, BOK, RNPS1, RGMB, NRP2, ABHD11, PPM1J, KRT86, CAMK1D, APOA4, RAB31, SERBP1,
ACRBP, PRKAR1A, FGFBP2, LINC01588, RAB18, PRDX6, SLC19A2, AKAP13, XRCC4, ZNF148, SHCBP1L, NMRAL1, RAB3B, BCL9, NCOA6, LRRC66, ASAP2, PALB2, PMS1, AGAP7P, HEYL, ABCB7, TOMM34, FAM27C, DNA2,
PRR5-ARHGAP8, TUBB4B, CPA1, CEP126, RDH13, KRT6C, USP53, CPSF4, FAAP24, SUN1, NUDT16, PDGFB, DPYSL5, STK35, ELOC, OSBPL9, TMEM212, GALNT11, APOL3, CHP2, CCDC158, CENPN, TOMM6, ABCA7, NDUFAF3,
RPL24, GFOD2, ALKBH8, CEP68, TM9SF3, HOOK3, MUC3A, GLRX3, LOXL1, RAB12, KIAA0930, CLIC4, SIX2, IZUMO3, KRI1, EXOSC2, DNAJA2, HIC2, ZNF114, RBKS, TCTN1, SENP1, CUL4B, B3GLCT, KCNMB3,
DKFZP779J2370, GNA12, RAB11FIP4, PIN4, EXOSC10, KLF9, GSKIP, MTR, RNFT1, NAB1, HPGD, ZNF385A, TMEM123, HSDL2-AS1, CAB39L, RPS6KB2, SLC38A9, LOXL4, ZNF439, AKT1, SNIP1, SETD5, BRD1, STK40, POMT1,
RPL19, RBM44, VAMP1, ADGRD1, ABHD13, FAM241A, GNB3, FOXP1, MRAS, HOXB13, PDE8B, SUPT7L, CBFA2T3, RNF115, MESP1, ELAPOR2, PKD2L1, IRX2, CH25H, MORN1, TBC1D23, FOCAD, DAPK1, ENPP6, ADPRS,
LMNA, CHRM2, CORO1B, PTGER2, NTNG2, PCDHB14, ADIRF, GDI2, VPS41, MTTP, PPP2R1A, CHRNB1, CBX1, RCCD1, CRYBA2, USP8, ISL1, EFHD2, AKAP17A, SBSPON, FARSA, SMARCA1, ATXN7L3, CRTC3, ASAH1,
MT-ND2, CSRP2, SLC4A5, EEPD1, Q9UHS9, PMFBP1, MTIF2, RUNDC3A, EIF4H, TMEM233, GNAT3, TEX14, BANK1, ZNF311, TIMM10, ARHGAP24, ARPC2, TTC21A, WAPL, CDKL1, ADGRE3, CLIC6, TATDN3, ANKRD2, TCEAL9,
ADCY3, UFM1, NUMBL, SRGAP2, RPL11, TLE5, PLCG1, RIN1, KDM7A, PCDH11Y, STARD8, RASGEF1C, ACO1, PEX6, CIZ1, SLC27A5, ACBD7, FOXK2, OCLN, HOOK2, SMAP2, RPL18A, AGAP2, AMDHD1, F8A2,
TXNRD1, PRKCSH, POLR1A, GNA11, CDC37, NPIPB3, ARHGAP33, AMDHD2, CLEC14A, LRRIQ4, SLC35E2B, KLHL26, TFDP2, GTF3C1, MASTL, IL33R, IRF2, RIPK3, H4C14, ANO10, H2AJ, LRRC3B, STT3A, FYB1, NUP107,
APOB, GDPD3, CCDC107, OVOL2, ATP1A4, MIGA1, JAG2, DCLRE1A, QDPR, ZNF827, KATNB1, SLC2A6, ZC3H3, NT5C3B, CLCN7, PCED1B, ZNF839, MINK1, CSTF3, STAU1, HIP1, RBM23, EXOC3-AS1, HMGCS1, TACSTD2,
CREB3L4, LYPLA2, KRTCAP2, HFE, PCYT1B, FAM171A2, SUB1, KANK4, MAP3K10, ZNF557, FAM185A, UBE2E2, ZNF860, AMMECR1, SLC46A2, PCSK4, CHTOP, NCBP2, YP021, RECQL5, GOLT1A, CHI3L2, COLGALT1, PKN3, LIPJ,
NEFM, CADPS2, MORC2, RGS6, NR1I3, KLF13, STAG2, ZNF627, CAMKK1, C15orf32, SPMIP3, PABPC1L2B, FMNL3, POLN, UBAC1, HECA, TTC7B, FBXO34, MCUB, AKT1S1, ZBTB6, CHM, HAP1, TCL1B, KLHL29,
PROSER3, SPATA6, STAT6, KCNN4, PHF8, ZNF75A, RPL10, TWF1, CPSF3, USP6NL, BAX, SERPINA3, LRRC19, POR, CBLN2, PLA2G3, NOTCH2, SPDYE2, TDO2, COX7C, LRRC70, KATNIP, C5AR1, WDR25, KLHL8,
PEPD, KRT15, COX7B, ZNF43, SERINC3, NDFIP2, UNG, TINAGL1, CDC25B, AS3MT, SAR1B, ZSWIM3, LOC100288966, FAM86B1, PRDX5, ATP2A2, BCAR3, PEAR1, PRRX2, NUP58, RNASEH2B, NAPB, SNX29, HSPA4, WFDC3,
NCKAP1, PPP1CC, ATP2A1, DHODH, GALNT17, TMCO5A, ENO1, KLHL6, TMED3, KDELR2, SCRN1, BEX4, ZDHHC11, RNF170, PRDM15, RTCA, BBS1, HIPK3, TRIM38, COX8A, SLC39A13, LRRN4CL, ALKBH2, DENND10, MED19,
ARMH4, DTWD1, C11orf86, KCNMA1, ZNF112, CCM2, DCLRE1C, PP2D1, TNFRSF10D, COL17A1, JADE1, MARCHF3, RPL39L, FDX1, KCTD21, ITPRIP, ANKRD26, FUT5, MPP3, RPS29, ZBTB48, EGLN3, MYL11, CEACAM21, KLF3,
STIP1, GRPEL2, OR11H4, SHB, ROR2, H2BC11, MOB3C, FGA, SCGB3A1, EFCAB10, CIBAR1, C8orf82, BSX, SCARA3, ZNF560, CXCL3, ARID5B, ASAP1, APOA5, ADRA2A, TRIM25, PPCS, TMEM92, ST3GAL4, PDIA3,
STX8, PCF11, ZNF251, LRP5L, NPNT, FAM89A, NDUFB6, WDR86, SEC14L5, PREX2, CYBA, SGSM1, PRKCG, C1orf74, RACGAP1, C15orf62, ATP5F1D, CSKMT, PTPDC1, NPHP4, EMC6, CASP10, CCDC85A, SLC1A6, ADIG,
CCDC102B, AHCY, MYL1, AGR3, CA4, POM121, KDM5B, REST, C1orf35, EVPLL, MZT1, SLC25A43, AHSP, TBX10, DISC1, CSGALNACT1, STAM, TMEM97, ZNF341, AKT2, GJD4, ASIC1, CROT, ARL14EP, SYTL2,
MS4A6A, ANGPTL7, B5MC12, MBD4, ZNF605, KIR3DX1, PAPSS1, RAD18, RABEPK, LYPD6, MCTP1, ST3GAL5, JCHAIN, STK25, C5orf47, ADIPOQ, MICAL2, ORC6, TOP2B, ZNF502, KCTD8, MYO1E, SUOX, ADAMTSL4, FITM2,
TROAP, FAT4, GCA, FASLG, LINGO2, IRAK2, ZBTB45, FBXO43, OR1S2, HSP90B1, PHYH, CDKL5, OXR1, ENSA, NANOS3, ZNF682, WBP1L, CUTA, NASP, PAX9, SNX19, LMTK2, ATG4D, TRIM46, PTDSS2,
POLQ, ACTR1B, GSPT2, FBXL9P, ARMCX4, CNTN6, MCF2, PSMC6, UGGT2, CDS2, CHST5, EIF4EBP2, ZNF267, CASK, LRRC52, OCSTAMP, UNC5C, NBEAL1, IGSF3, SCG5, BRDT, PXDN, YME1L1, DDIT4, VCP,
VRK2, HMCN1, LRWD1, SLC12A7, PELI1, SNRNP25, REXO1L11P, MYOC, UNC5D, MACROD1, CEP295, CEP72, ATP8B1, PIWIL3, IRX3, GREB1L, NDUFB8, EIF3D, NPDC1, LOX, TULP2, TSC1, CEACAM1, BDH1, CST5,
SLC16A2, BAMBI, CSTB, JMY, LHPP, TMEM182, MUC2, ZKSCAN3, FAAH2, PROCA1, FNDC4, OPTN, CRTAC1, GGT5, ALDOA, IQCH, JPH1, KICS2, ATAD3A, SPRYD3, BACE2, BMP7, STAG1, HBP1, SH3BGRL,
SLC27A4, GTF2H5, CCDC141, GABPB2, NODAL, CCDC169-SOHLH2, LRRC20, BCKDK, TNFSF4, CLCA1, TMEM107, TMPO, PPM1A, MAGEA6, ANXA2, MATCAP1, TAF2, COL4A4, BFSP1, C18orf54, MTFP1, MIER3, TPST2, DLG5, CCNDBP1,
TMEM237, ZC3H6, TMEM144, SART1, CHTF8, CARHSP1, LPO, FZD3, CYP4B1, FCER1A, FKBP3, RPL28, THSD7A, ERLIN1, TCEAL2, TATDN1, RAF1, RBM34, FCGR3A, NRXN1, COX11, SESN2, CANX, ART4, SOX6,
TSR3, ATRN, UNC13B, RUSC2, NSD2, KCNQ3, MARVELD2, TOR4A, WNK3, SAG, YI029, NAV1, SH3BGRL2, SEC63, STOX1, ZNF429, MRPS18A, TATDN2, KATNA1, CFC1B, MCM2, TSNAXIP1, LRRFIP2, SEPTIN11, KRT24,
GLCE, WBP1, E7EPV4, SRSF1, OGFOD2, CACNB2, ADCY5, MYL6, B4GALNT2, C1QTNF7, PLEKHG4, LOC388813, PRKD3, ENOX1, ERP44, KBTBD6, PMPCA, PINK1, CEP131, RANBP3L, INTS10, CDCA2, ALG3, SLC35D1, RUFY2,
BOLA1, MRPL57, CLDN3, MVB12B, MMRN1, CDH5, HSH2D, DSP, ELMO2, ATXN1, ZBTB49, VPS29, SARS2, MT-ND4, SOD3, ZFY, CCDC50, LAMA1, CCT8, TUBA3E, H7BYR5, SPRED2, ERCC2, BNIP3, RASAL2,
BCAS4, ZNF280A, ABI2, LEP, AUTS2, GIT2, ARHGEF38, ERAL1, NIT1, AC145212, SCN1B, UPK3A, CIRSR, ZNF747, FAM120A2P, MOB1B, UQCC4, FREM2, CDC25A, GOLGA2, DNAH5, ADAM23, DDX24, SNAPC4, MLLT10,
CLIC5, LRBA, SLC38A6, NUP153, CMKLR1, BARHL2, POLR2A, TMEM187, MAGED4B, SLC7A5, DTWD2, H4C9, NUP88, ANAPC7, ANKZF1, LRRC23, SORBS3, CNTNAP2, KCNG1, GPR84, TMPRSS11B, NEUROD4, HERC5, HLA-DRB1, PITHD1,
HNRNPA3, GPCPD1, RPF2, H1-3, EPHA8, AFG2B, ARHGAP5, NPTN, ABI1, PPP1R12B, SLC25A15, TCERG1L, LSR, COLCA1, UBE2E1, PTPA, SMC1A, CIAO2A, ATP2B2, GALNT15, THRA, MRPS16, TCF12, FAHD1, S100A4,
NME7, NTN3, STOX2, MNT, HEBP1, RAP1GDS1, MEF2B, LINC01561, C9JKK2, OSMR, G5E942, LIPG, PSMA2, MAN2A1, FAM222B, VILL, FUT2, PTRH1, TTC33, POLL, CASP5, C2CD5, IL18BP, CAMKMT, DRAXIN,
DUOX1, ZDHHC12, PPP6C, FCSK, KCNJ4, HMGB2, CHIA, FGFR4, STAU2, PDHB, TMEM98, ZNF416, HMX2, PRDM1, DHCR7, SDK2, LAMTOR1, RP2, LY6S-AS1, AP2S1, CEP112, HDDC3, SEPTIN8, FRMPD2, ARHGDIA,
FANCE, ZFP69, MTNAP1, APLP1, CTNND2, EFNA1, SP140, FADS6, SNX18, FRY, TCF7, MFGE8, PATZ1, FRRS1, DSE, RIPK1, GRM4, WDR73, SEZ6L2, NCOA3, Q9P1L5, NBEAL2, SH2B1, GPATCH2L, GRAMD2B,
TIMM13, STEAP3, WFIKKN2, ZMAT3, DIS3L, EXOC4, USP33, CFAP20, SPATS2, SLC51A, MAGOH, KRT31, DCD, ACOT2, TFAP2C, CREB3L1, FAM217B, C14orf132, RGS2, RAD52, PABPN1L, PBX2, DHRS1, CORO2B, DDX46,
MAPK1IP1L, PCBP4, LARP1, SECTM1, ST7, CTAGE1, HJV, KDM5A, MZT2B, CHD2, PYCR1, TMBIM6, ESYT3, PCID2, ACOT4, PHLDA3, PLBD2, INTS4, SCO2, DNAJC28, MRPS23, EVI5, PSD, FUZ, MT-ATP8,
CYP4F11, HOXB9, SIGLEC5, KLRC4, PXK, NAP1L5, MLC1, PRPF18, PKD1L1, CMYA5, TMEM254, MLX, CNOT8, IL7R, GCK, LNPK, CTU2, SMAD6, TSPAN13, RPA1, DCTN5, ZSCAN22, ZC3H18, MYO1C, KIF4B
